platelet activating factor catabolic process
Homo sapiens, Gene Ontology annotations

The chemical reactions and pathways resulting in the breakdown of platelet activating factor, 2-O-acetyl-1-O-octadecyl-sn-glycero-3-phosphocholine.

Identifier: GO:0062234
Synonyms: 2-O-acetyl-1-O-octadecyl-sn-glycero-3-phosphocholine catabolic process
Parent terms: is a glycerol ether catabolic process; is a platelet activating factor metabolic process; is a glycerophospholipid catabolic process
Aspect: biological process
Evidence codes: IDA direct assay; NAS non-traceable author statement

Genes annotated directly (5):
- PAFAH1B1 (platelet activating factor acetylhydrolase 1b regulatory subunit 1): involved in, NAS PMID:15572112
- PAFAH1B2 (platelet activating factor acetylhydrolase 1b catalytic subunit 2): involved in, NAS PMID:15572112
- PAFAH1B3 (platelet activating factor acetylhydrolase 1b catalytic subunit 3): involved in, NAS PMID:15572112
- PLA2G10 (phospholipase A2 group X): involved in, IDA PMID:16962371
- PLA2G7 (phospholipase A2 group VII): involved in, IDA PMID:16371369

Complexes and other annotated entities (3):
- Platelet-activating factor acetylhydrolase IB complex, alpha1-alpha2 variant: involved in, NAS PMID:15572112
- Platelet-activating factor acetylhydrolase IB complex, alpha2-alpha2 variant: involved in, NAS PMID:15572112
- Platelet-activating factor acetylhydrolase IB complex, alpha1-alpha1 variant: involved in, NAS PMID:15572112
